Gene-disease associations from all sources, text mining included, DisGeNET
Organism: Homo sapiens

Hereditary orotic aciduria, type 1: UMPS, OTC, CPS1
Hereditary palmoplantar keratoderma: FLT4, GJB2, KRT9
Hereditary pheochromocytoma and paraganglioma: MAX, SDHAF2
Hereditary protein S deficiency: PROS1, SERPINE1
Hereditary site-specific ovarian cancer syndrome: BRCA1, BRCA2
Hereditary spastic paralysis, infantile onset ascending: ALS2, SPAST
Hereditary thrombocytopenic disorder: THPO
Hereditary vascular fragility: P2RY12
Hereditary vascular retinopathy: TREX1
Hernia of abdominal cavity: ZEB1
Hernia of abdominal wall: DMPK, MECP2, TBX3, NLRP3
Hernia of cerebellar tonsil into foramen magnum: CSF2, LAMC2, MVD
Hernia sac: MYH7
Herniation of intervertebral nuclei: LTBP3, SPG7, EHMT1
Herpangina: CRP
Herpes Zoster Ophthalmicus: TLR3
Herpes Zoster Oticus: GOSR2
Herpes simplex meningitis: CXCL11
Herpes simplex type I: FLT3LG
Herpetic Acute Necrotizing Encephalitis: IRF3, TLR3, TRAF3, UNC93B1, TICAM1
Herpetiform corneal ulceration: TAT
Herpetosoma Infection: CTSL
Heterotaxy, Visceral, 5, Autosomal: NODAL, ZIC3
Heterotaxy, Visceroatrial, Autosomal Recessive: ACVR2B, CFC1, CFC1B
Heterotopia, Periventricular, Autosomal Recessive: ARFGEF2, DCHS1, FAT4
Heterotopia, Periventricular, Ehlers-Danlos Variant: FLNA
Heterozygous hemoglobinopathy: EPO
Heterozygous protein C deficiency: PROC
Heterozygous prothrombin G20210A mutation: F5, PC
Hexadactyly: SPINT2, HTC2
Hexosaminidase A Deficiency, Adult Type: HEXA
Hexosaminidase alpha-Subunit Deficiency (Variant B): HEXA, OGA, IGFALS, SOD1
Heyde's syndrome: VWF
Hibernation, Myocardial: ATP2A2, NOS2, PLN, TNF
Hidradenitis: MC5R
Hidradenitis suppurativa, familial: NCSTN, PSEN1, PSENEN, EGFR, RAB31
Hidrocystoma: KIT
High Grade Astrocytic Tumor: ATRX, GFAP
High Grade B-Cell Lymphoma, Not Otherwise Specified: BCL2, BCL6, IGH, MYC, VPREB3
High Grade B-Cell Non-Hodgkin's Lymphoma: TP53, BCL2, BCL7A
